Gene set: lyl1
Species: Homo sapiens
Database: Harmonizome dataset GeneRIF Biological Term Annotations
Description: lymphoblastic leukemia associated hematopoiesis regulator 1. This gene represents a basic helix-loop-helix transcription factor. The encoded protein may play roles in blood vessel maturation and hematopoeisis. A translocation between this locus and the T cell receptor beta locus (GeneID 6957) on chromosome 7 has been associated with acute lymphoblastic leukemia. [provided by RefSeq, Sep 2010] (NCBI Entrez Gene Database, 4066)
Set type: biological term
Association: gene-biological term associations from literature-supported statements describing functions of genes
Measurement: association by literature curation

Genes (4):
CREB1, ERG, LMO2, LYL1
